# regulation of lipopolysaccharide-mediated signaling pathway

Organism: Rattus norvegicus
Source: Gene Ontology annotations
Aspect: biological process
Evidence codes: ISO sequence orthology

Any process that modulates the frequency, rate or extent of signaling in response to detection of lipopolysaccharide.

Genes annotated directly (1):
- Tut4 (terminal uridylyl transferase 4): acts upstream of or within, ISO

Genes annotated directly: involved in, ISO (4):
- Cd55 (CD55 molecule (Cromer blood group))
- Cd84 (CD84 molecule)
- Cx3cl1 (C-X3-C motif chemokine ligand 1)
- Trim5 (tripartite motif-containing 5)

Further genes annotated to more specific terms (22):
Acod1, Bmp6, Cactin, Cd14, Cd180, Defb21, Ltf, Ly86, Ly96, Mif, Nfkbil1, Prdm1, Prdx2, Prkca, Ptpn11, Ptpn6, Sash1, Scimp, Sirpa, Tnfaip3, Traf6, Trib1

Identifier: GO:0031664
Synonyms: regulation of lipopolysaccharide-mediated signalling pathway; regulation of LPS-mediated signaling pathway
Parent terms: is a regulation of response to biotic stimulus; is a regulation of signal transduction; is a regulation of response to external stimulus
Regulates: regulates lipopolysaccharide-mediated signaling pathway
Child terms with annotated genes: negative regulation of lipopolysaccharide-mediated signaling pathway (11); positive regulation of lipopolysaccharide-mediated signaling pathway (11)
